# detection of chemical stimulus involved in sensory perception of bitter taste

Organism: Drosophila melanogaster
Source: Gene Ontology annotations
Aspect: biological process
Evidence codes: IMP mutant phenotype

The series of events required for a bitter taste stimulus to be received and converted to a molecular signal.

Genes annotated directly (6):
- Ir7a (Ionotropic receptor 7a): involved in, IMP PMID:30726729
- Gr32a (Gustatory receptor 32a): involved in, IMP PMID:37202372
- TrpA1 (Transient receptor potential cation channel A1): involved in, IMP PMID:20404155
- Gr33a (Gustatory receptor 33a): involved in, IMP PMID:37202372
- norpA (no receptor potential A): involved in, IMP PMID:20404155
- Gr66a (Gustatory receptor 66a): involved in, IMP PMID:37202372

Identifier: GO:0001580
Synonyms: bitter taste detection; perception of bitter taste, detection of chemical stimulus; perception of bitter taste, sensory transduction of chemical stimulus; sensory detection of bitter taste; sensory detection of chemical stimulus during perception of bitter taste; sensory transduction of bitter taste
Parent terms: is a detection of chemical stimulus involved in sensory perception of taste; part of sensory perception of bitter taste
